protein binding (part 27 of 61)
Homo sapiens, Gene Ontology annotations

Binding to a protein.

Identifier: GO:0005515
Synonyms: protein amino acid binding
Parent terms: is a binding
Child terms with annotated genes: SNARE binding (98); opsonin binding (21); complement binding (25); farnesylated protein binding (1); G-protein alpha-subunit binding (31); fibronectin binding (29); p53 binding (71); opsin binding (5); dystroglycan binding (12); signaling receptor binding (1356); calmodulin binding (123); lamin binding (17); profilin binding (12); beta-catenin binding (105); cytoskeletal protein binding (962); transcription factor binding (592); Wnt-protein binding (31); growth factor binding (128); enzyme binding (2112); protein domain specific binding (603); cytokine binding (142); clathrin binding (47); cyclin binding (32); hemoglobin binding (9); GTP-dependent protein binding (24); beta-2-microglobulin binding (11); kininogen binding (2); heat shock protein binding (133); translation initiation factor binding (33); G-protein beta-subunit binding (24); G-protein gamma-subunit binding (2); haptoglobin binding (2); ubiquitin-like protein binding (112); copper-dependent protein binding (2); GTPase activating protein binding (12); apolipoprotein binding (18); very-low-density lipoprotein particle binding (5); inhibin binding (4); nodal binding (6); co-receptor binding (13); histone binding (172); identical protein binding (2226); X11-like protein binding (1); ATP-dependent protein binding (7); SMC family protein binding (1); laminin binding (25); proteoglycan binding (40); angiostatin binding (4); phosphatidylinositol 3-kinase binding (27); insulin binding (5); insulin receptor substrate binding (13); transmembrane transporter binding (148); S100 protein binding (14); alpha-catenin binding (11); gamma-catenin binding (12); dynein light chain binding (9); dynein heavy chain binding (14); dynein intermediate chain binding (37); TRAIL binding (5); SMAD binding (79)
Aspect: molecular function
Further genes annotated only to more specific terms: 1014
Evidence codes: IDA direct assay; IMP mutant phenotype; IPI physical interaction; ISS sequence or structural similarity; TAS traceable author statement

Genes annotated directly, continued:
- SLC4A1: enables, IPI with EPB41 PMID:16669616; IPI with GYPA (occurs in endoplasmic reticulum; occurs in intracellular anatomical structure; occurs in cell surface) PMID:19438409; IPI with UniProtKB:P46406 PMID:20980406; IPI with UniProtKB:Q27744 PMID:2204832; 10 more
- ZNF579: enables, IPI with LBR PMID:28514442; IPI with LBR PMID:33961781; IPI with UniProtKB:P0DTC3 PMID:36217030
- DNMT1: enables, IPI with YWHAZ PMID:15161933; IPI with EED PMID:16357870; IPI with EZH2 (occurs in nucleus) PMID:16357870; IPI with UniProtKB:Q9QR71 PMID:16983096; 22 more
- MZB1: enables, IPI with CASP2 PMID:11350957; IPI with CASP9 PMID:11350957; IPI with TSG101 PMID:32296183
- NID2: enables, IPI with COL13A1 PMID:11956183
- LYAR: enables, IPI with PRKRA PMID:21516116; IPI with PHF6 PMID:22720776; IPI with PRMT5 PMID:25092918; IPI with PRKRA PMID:25416956; 11 more
- ESS2: enables, IPI with FRA10AC1 PMID:22365833; IPI with PRPF19 PMID:28514442; IPI with OIP5 PMID:32296183; IPI with QARS1 PMID:32296183; 11 more
- WT1 (WT1 transcription factor): enables, IPI with BASP1 PMID:14701728; IPI with RBM4 PMID:16934801; IPI with DVL3 PMID:19447967; IPI with LIMS1 PMID:21390327; 29 more
- AIFM2: enables, IPI with TRIM69 PMID:32296183; IPI with CNPY4 PMID:32296183; IPI with TRIM54 PMID:32296183
- WASL: enables, IPI with UniProtKB:P61157 PMID:11231575; IPI with UniProtKB:P68135 PMID:11231575; IPI with WIPF1 PMID:11331876; IPI with UniProtKB:P61157 PMID:12732638; 73 more
- CDC42SE2: enables, IPI with CDC42 PMID:10816584
- GPR108: enables, IPI with NEMP1 PMID:32296183; IPI with MUC1 PMID:32296183; IPI with CD53 PMID:32296183; IPI with KIR2DL3 PMID:32296183; 4 more
- TMEM70: enables, IPI with ATP5MC1 PMID:31652072; IPI with RAB2A PMID:32296183; IPI with LPAR3 PMID:32296183; IPI with ATP5MC1 PMID:33359711; 4 more
- EIF6: enables, IPI with RPL7A, TARBP2, MOV10, AGO2 PMID:17507929; IPI with UniProtKB:P68404 PMID:21665150; IPI with EIF2AK2 PMID:21903422; IPI with DHX58 PMID:21903422; 5 more
- SLCO1B1: enables, IPI with GRID2IP PMID:36115835; IPI with MPDZ PMID:36115835; IPI with DLG4 PMID:36115835; IPI with APBA1 PMID:36115835; 17 more
- CIC: enables, IPI with ATXN1 PMID:16713569; IPI with CPAP PMID:16713569; IPI with ATXN1 PMID:18337722; IPI with ATXN1 PMID:25959826; 4 more
- IGFBP7: enables, IPI with INS PMID:9388210
- ZNF746: enables, IPI with PRKN PMID:21376232; IPI with TRIM28 PMID:31856708
- MUS81: enables, IPI with EME1 (occurs in Holliday junction resolvase complex) PMID:12686547; IPI with EME2 PMID:17289582; IPI with EME1 (occurs in Holliday junction resolvase complex) PMID:17289582; IPI with EME1 (occurs in Holliday junction resolvase complex) PMID:19017809; 13 more
- TOB2: enables, IPI with UniProtKB:Q60809 PMID:19838187; IPI with PABPC1 PMID:23340509; IPI with UniProtKB:Q60809 PMID:23340509; IPI with BHLHE40 PMID:25416956; 7 more
- HMGA2: enables, IPI with PRMT6 PMID:16293633; IPI with APEX1 PMID:19465398; IPI with RUNX1 PMID:29391048
- NCAPH2 (non-SMC condensin II complex subunit H2): enables, IPI with SMC2 PMID:17268547; IPI with NCAPD3 PMID:17268547; IPI with NCAPG2 PMID:17268547; IPI with SMC4 PMID:17268547; 23 more
- SLC6A2: enables, IPI with PICK1 PMID:11343649; IPI with SNCA PMID:17156375; IPI with SNCA PMID:18331289
- GRPEL1: enables, IPI with HSPA9 (occurs in nucleus) PMID:28514442; IPI with HSPA9 (occurs in nucleus) PMID:30021884; IPI with POLR1C PMID:32296183; IPI with GALT PMID:32296183; 3 more
- HR: enables, IPI with CYSRT1 PMID:32296183; IPI with PLA2G10 PMID:32296183; IPI with SPRY3 PMID:32296183; IPI with RBP3 PMID:32296183; 20 more
- MMAB: enables, IPI with CBY2 PMID:25910212; IPI with CALR PMID:32814053; IPI with DLST PMID:32814053; IPI with NEK7 PMID:32814053; 3 more
- PPP4R1: enables, IPI with PPP4C PMID:16085932; IPI with PPP4C PMID:18614045; IPI with PPP4C PMID:18715871; IPI with PPP4C PMID:26496610; 3 more
- OXNAD1: enables, IPI with FSD2 PMID:32296183; IPI with IFT20 PMID:32296183; IPI with CAPNS2 PMID:32296183; IPI with FKBP7 PMID:32296183
- DAB1: enables, IPI with ZBTB32 PMID:25416956; IPI with UniProtKB:A1L4F5 PMID:25416956; IPI with SIRPB1 PMID:25416956; IPI with BHLHE40 PMID:25416956; 45 more
- PSMD13 (proteasome 26S subunit, non-ATPase 13): enables, IPI with PSMD4 PMID:16990800; IPI with PSMD4 PMID:33961781; IPI with PSMD4 PMID:35271311
- SYT3: enables, IPI with KCNJ6 PMID:32296183; IPI with MRM1 PMID:32296183; IPI with WFS1 PMID:32814053; IPI with NEFL PMID:32814053; 3 more
- MSRB2: enables, IPI with DGLUCY PMID:27499296; IPI with TRAF2 PMID:32296183; IPI with UniProtKB:A0A6Q8PF08 PMID:32814053; IPI with APOE PMID:32814053; 9 more
- EIF3E: enables, IPI with TRIM27 PMID:10504338; IPI with TRIM27 (occurs in PML body) PMID:10504338; IPI with EIF3C PMID:10504338; IPI with RUNDC3A PMID:16189514; 63 more
- ESRRG (estrogen related receptor gamma): enables, IPI with UniProtKB:Q61026 PMID:10428842; IPI with PPARGC1A PMID:18063693; IPI with PPARGC1A PMID:19171140; IPI with PPARGC1A PMID:19914244; 45 more
- POU2AF3: enables, IPI with POU2F3 PMID:35576971
- NOTCH2: enables, IPI with DLL1 PMID:10079256; IPI with MAML1 PMID:11101851; IPI with DLL1 PMID:11823422; IPI with MDK PMID:18469519; 8 more
- ABCG2: enables, IPI with PIM1 (occurs in plasma membrane) PMID:18056989; IPI with UBC PMID:19909340; IPI with ENPP1 PMID:26065921
- RBM15B: enables, IPI with UniProtKB:Q04360 PMID:16129689; IPI with NCOR2 PMID:16129689; IPI with NAV2 PMID:25416956; IPI with CDC23 PMID:25416956; 2 more
- TMEM174: enables, IPI with SGTA PMID:25416956; IPI with CYSRT1 PMID:32296183; IPI with SGTA PMID:32296183; IPI with KRT34 PMID:32296183; 9 more
- SEMA6A: enables, IPI with EVL PMID:10993894; IPI with UniProtKB:Q46342-PRO_0000451198 PMID:32302524
- PSMD11: enables, IPI with PSMD4 PMID:16990800; IPI with PRMT6 PMID:23455924; IPI with PSMD4 PMID:27342858; IPI with PRKAB2 PMID:32296183; 3 more
- PADI1: enables, IPI with STAP2 PMID:28514442; IPI with STAP2 PMID:33961781
- GFPT1: enables, IPI with GFPT2 PMID:33961781; IPI with GFPT2 PMID:40205054
- ADGRF4: enables, IPI with UniProtKB:Q6FHY5 PMID:32296183
- ZC3H14: enables, IPI with HOOK2 PMID:19273536; IPI with DDIT3 PMID:25416956; IPI with ZFC3H1 PMID:27871484; IPI with DYNLT3 PMID:32296183; 1 more
- CADM1: enables, IPI with EPB41L3 PMID:12234973; IPI with UniProtKB:O35696 PMID:20479255; IPI with UniProtKB:Q64690 PMID:20479255; IPI with CRTAM PMID:23871486; 6 more
- PDCD11: enables, IPI with NFKB1 PMID:14624448
- HDIP1: enables, IPI with HDAC1 PMID:23752268; IPI with MAGEA12 PMID:25416956; IPI with HDAC1 PMID:28514442; IPI with SRRM4 PMID:32296183; 9 more
- GOLGA2P5: enables, IPI with UniProtKB:A0A6Q8PF08 PMID:32814053; IPI with KIF1B PMID:32814053; IPI with WFS1 PMID:32814053; IPI with HSPB1 PMID:32814053; 4 more
- CD2: enables, IPI with CD58 PMID:10380930; IPI with CD48 PMID:12356317; IPI with CD2BP2 PMID:15105431; IPI with CD2BP2 PMID:16000308; 10 more
- OSBP: enables, IPI with UniProtKB:A0A0H3NDL6 PMID:21566117; IPI with UniProtKB:Q8ZNG2 PMID:21988961; IPI with VAPA PMID:24209621; IPI with FKBP6 PMID:25036637; 10 more
- ZNF155: enables, IPI with KRTAP10-7 PMID:25416956; IPI with KRTAP10-9 PMID:25416956; IPI with MDFI PMID:25416956; IPI with GOLGA6L9 PMID:32296183; 3 more
- HS1BP3: enables, IPI with UniProtKB:A0A6Q8PF08 PMID:32814053; IPI with GSN PMID:32814053; IPI with FGFR3 PMID:32814053; IPI with SPRED1 PMID:32814053
- TMEM129: enables, IPI with WFS1 PMID:32814053; IPI with TTR PMID:32814053; IPI with HSPB1 PMID:32814053
- KIAA0319: enables, IPI with AP2M1 PMID:19419997
- PQBP1: enables, IPI with WBP11 PMID:16713569; IPI with TXNL4A PMID:19303059; IPI with TXNL4A PMID:20307692; IPI with GOLGA2 PMID:25416956; 11 more
- SNAP91: enables, IPI with UniProtKB:Q9CR95 PMID:17762867; IPI with GEM PMID:32296183; IPI with MIPOL1 PMID:32296183; IPI with ABI2 PMID:32296183; 2 more
- DRAXIN: enables, IPI with NTN3 PMID:26190107; IPI with NTN1 PMID:26190107
- RRAD: enables, IPI with HUS1 PMID:10359610; IPI with CCNDBP1 (occurs in cytoplasm) PMID:20460530
- SUN5: enables, IPI with SPAG4 PMID:32296183; IPI with LMNB1 PMID:38870534; IPI with SEPTIN2 PMID:38870534; IPI with SEPTIN12 PMID:38870534
- ORM1: enables, IPI with SERPINE1 PMID:16272158; IPI with ORM2 PMID:28514442; IPI with ORM2 PMID:33961781
- ABCD3: enables, IPI with ABCD1 PMID:10551832; IPI with UniProtKB:Q61285 PMID:10551832; IPI with PEX19 PMID:10704444; IPI with PEX19 PMID:10777694; 10 more
- ATP2A3: enables, IPI with VMP1 PMID:28890335; IPI with TGFBR2 PMID:32814053; IPI with TUNAR PMID:34513312
- KRR1: enables, IPI with ZBP1 PMID:19590578; IPI with SRPK1 PMID:23602568; IPI with RPS14 PMID:28514442; IPI with RPS14 PMID:32296183; 2 more
- MUC3A: enables, IPI with MPDZ PMID:36115835; IPI with DLG4 PMID:36115835; IPI with APBA1 PMID:36115835; IPI with TJP1 PMID:36115835; 16 more
- MGAT3: enables, IPI with UBAC1 PMID:32296183
- TSSK3: enables, IPI with TCF4 PMID:25416956; IPI with ZBTB25 PMID:25416956; IPI with REL PMID:25416956; IPI with TLE5 PMID:25416956; 62 more
- TMEM102: enables, IPI with CSF2RB PMID:17828305; IPI with SLC12A4 PMID:32296183
- GAB3 (GRB2 associated binding protein 3): enables, IPI with GRID2IP PMID:36115835; IPI with MPDZ PMID:36115835; IPI with DLG4 PMID:36115835; IPI with TJP1 PMID:36115835; 13 more
- RSL24D1: enables, IPI with DNMT3L PMID:16189514; IPI with FAM9B PMID:25416956; IPI with DNMT3L PMID:25416956; IPI with CDC23 PMID:25416956; 1 more
- CCDC68: enables, IPI with TFIP11 PMID:25416956; IPI with CEP170 PMID:28422092; IPI with CEP170 (occurs in centrosome) PMID:28422092; IPI with CEP170 (occurs in centrosome) PMID:28514442; 6 more
- EIF2A: enables, IPI with UniProtKB:Q14899 PMID:18816594
- TMEM72: enables, IPI with MS4A1 PMID:32296183; IPI with GJA8 PMID:32296183; IPI with PIGY PMID:32296183; IPI with FAM209A PMID:32296183; 6 more
- AHNAK2 (AHNAK nucleoprotein 2): enables, IPI with DYSF PMID:17185750; IPI with MYOF PMID:17185750; IPI with GABARAPL2 PMID:25416956; IPI with GABARAPL1 PMID:25416956; 14 more
- MRGPRX3: enables, IPI with C3orf52 PMID:32296183; IPI with RAMP1 (occurs in plasma membrane) PMID:39083597; IPI with RAMP2 (occurs in plasma membrane) PMID:39083597; IPI with RAMP3 (occurs in plasma membrane) PMID:39083597
- KIF1A: enables, IPI with KIF1B PMID:32814053; IPI with WFS1 PMID:32814053; IPI with TTR PMID:32814053; IPI with CTSD PMID:32814053; 2 more
- BCL2A1: enables, IPI with BAX PMID:10753914; IPI with BCL2L11 PMID:16697956; IPI with UniProtKB:P59635 PMID:17428862; IPI with BIK PMID:25416956; 8 more
- CHAF1B: enables, IPI with ASF1B PMID:16980972; IPI with ASF1A PMID:16980972; IPI with ASF1A PMID:24981860; IPI with ASF1B PMID:27705803; 3 more
- REG1A: enables, IPI with REG1B PMID:28514442; IPI with REG1B PMID:33961781
- HUNK: enables, IPI with CFL1 PMID:20133759; IPI with LIMK1 PMID:20133759; IPI with LIMK1 PMID:35914814
- UBE2I: enables, IPI with UniProtKB:P03116 PMID:10871618; IPI with DAXX PMID:11112409; IPI with BHLHE40 PMID:11278694; IPI with SP100 PMID:11313457; 100 more
- PARVA: enables, IPI with UniProtKB:O55222 PMID:11331308; IPI with ILK (occurs in focal adhesion) PMID:11331308; IPI with ILK (occurs in focal adhesion) PMID:12432066; IPI with UniProtKB:P49024 PMID:15817463; 26 more
- ZNF26: enables, IPI with KRTAP10-7 PMID:25416956; IPI with TP53BP2 PMID:25416956; IPI with KRT40 PMID:25416956; IPI with TRIM41 PMID:25416956; 2 more
- RPA3: enables, IPI with RPA2 PMID:10449415; IPI with RPA2 PMID:10982866; IPI with RPA1 (occurs in DNA replication factor A complex) PMID:11927569; IPI with RPA1 (occurs in DNA replication factor A complex) PMID:12527904; 19 more
- QKI: enables, IPI with HNRNPK PMID:16189514; IPI with RBFOX2 PMID:16713569; IPI with PTBP1 PMID:16713569; IPI with HNRNPK PMID:16713569; 26 more
- MED6: enables, IPI with MED29 (occurs in mediator complex) PMID:14576168; IPI with MED29 (occurs in mediator complex) PMID:15175163; IPI with CUL1 PMID:22479149; IPI with MED27 PMID:24882805; 17 more
- GPR61: enables, IPI with MTNR1B PMID:28827538; IPI with TMEM218 PMID:32296183; IPI with UniProtKB:A5PKU2 PMID:32296183; IPI with GJB6 PMID:32296183; 20 more
- TLN1: enables, IPI with ITGB1 PMID:11279249; IPI with EGFR PMID:16273093; IPI with ERBB2 PMID:16273093; IPI with ITGB3 PMID:16546176; 10 more
- SAMD7: enables, IPI with FAM168B PMID:32296183; IPI with OIP5 PMID:32296183; IPI with KRTAP6-2 PMID:32296183; IPI with UniProtKB:Q3LI67 PMID:32296183; 5 more
- CNNM3: enables, IPI with MDFI PMID:16189514; IPI with MDFI PMID:19060904; IPI with FHL3 PMID:21516116; IPI with CCNDBP1 PMID:25416956; 70 more
- MTPAP: enables, IPI with CALCOCO2 PMID:21903422; IPI with UniProtKB:Q9QYP6 PMID:21903422; IPI with TBK1 PMID:21903422; IPI with CALCOCO2 PMID:33961781
- ZNF622: enables, IPI with MAP3K5 PMID:21771788; IPI with MACROH2A1 PMID:32296183; IPI with BEND7 PMID:32296183
- FDCSP: enables, IPI with ASPH PMID:32296183; IPI with MFF PMID:32296183; IPI with UBQLN2 PMID:32296183
- GRM5: enables, IPI with NECAB2 (occurs in plasma membrane) PMID:19694902; IPI with CAMK2A PMID:28130356; IPI with GRID2IP PMID:36115835; IPI with MPDZ PMID:36115835; 23 more
- PSKH2: enables, IPI with HSP90AB1 PMID:22939624; IPI with HSP90AA1 PMID:25036637; IPI with CDC37 PMID:25036637; IPI with HSP90AB1 PMID:28514442; 7 more
- ZNF280C: enables, IPI with CBX1 PMID:27705803; IPI with CBX3 PMID:27705803; IPI with CBX5 PMID:32296183; IPI with KRTAP10-6 PMID:32296183; 6 more
- POP5: enables, IPI with RPP14 PMID:15096576; IPI with POP4 PMID:15096576; IPI with POP1 PMID:15096576; IPI with RPP25 PMID:15096576; 25 more
- DCT: enables, IPI with TYR PMID:28842328; IPI with PLP1 PMID:32296183
- GNG11 (G protein subunit gamma 11): enables, IPI with REP15 PMID:32296183; IPI with CEP44 PMID:32296183
- BMX: enables, IPI with STAT3 PMID:10688651; IPI with PTK2 PMID:11331870; IPI with PIM1 PMID:16186805; IPI with PIM1 (occurs in membrane) PMID:16186805; 9 more
- ZNF600: enables, IPI with KRTAP10-6 PMID:32296183
- FOSB: enables, IPI with JUNB PMID:28514442; IPI with UniProtKB:B7ZLY0 PMID:32296183; IPI with PHF1 PMID:32296183; IPI with NCK2 PMID:32296183; 23 more
- HSD17B8: enables, IPI with CBR4 PMID:19571038; IPI with CBR4 PMID:25203508; IPI with CBR4 PMID:28514442; IPI with CBR4 PMID:33961781; 1 more
- CEP164: enables, IPI with NPHP4 PMID:22863007; IPI with CCDC92 PMID:22863007; IPI with CCDC92 (occurs in centriole) PMID:22863007; IPI with TTBK2 PMID:22863007; 5 more
- DOK6: enables, IPI with EGFR PMID:16273093; IPI with NTRK3 PMID:20565848; IPI with C1orf94 PMID:25416956; IPI with RBPMS PMID:25416956; 12 more
- GTPBP3: enables, IPI with PFKL PMID:25416956; IPI with GNE PMID:25416956; IPI with AGR2 PMID:32296183; IPI with CAPN3 PMID:32296183; 22 more
- SMAD6: enables, IPI with STAMBP PMID:11483516; IPI with RUNX2 PMID:16299379; IPI with PRKX PMID:16491121; IPI with TSC22D1 PMID:21791611; 1 more
- ELF1: enables, IPI with RUNX1 PMID:10207087; IPI with SP1 PMID:10976766; IPI with HOXC13 PMID:18692240; IPI with GATA3 PMID:19674970; 3 more
- RNF167: enables, IPI with SLC67A1 PMID:16314844; IPI with UBE2K PMID:32814053
- CNTLN: enables, IPI with C18orf54 PMID:32296183; IPI with RFK PMID:32296183
- KLK15: enables, IPI with TRIP6 PMID:25416956; IPI with DYNLT1 PMID:32296183
- SEC62 (SEC62 preprotein translocation factor): enables, IPI with GABARAP PMID:33961781; IPI with GABARAP PMID:37219487
- TEN1: enables, IPI with CTC1 PMID:19854130; IPI with STN1 PMID:19854130; IPI with STN1 PMID:22763445; IPI with CTC1 PMID:28514442; 24 more
- ZNF501: enables, IPI with UniProtKB:P0DOE7 PMID:25556234
- PIP5K1B: enables, IPI with NHERF1 PMID:20442317; IPI with EZR PMID:20442317
- ODAD1: enables, IPI with ODAD3 PMID:25192045; IPI with ODAD3 PMID:25416956; IPI with HGS PMID:25416956; IPI with KLC1 PMID:25416956; 14 more
- NCOA4: enables, IPI with FTL PMID:25327288; IPI with FTH1 PMID:25327288; IPI with FTL PMID:28514442; IPI with FTH1 PMID:28514442; 7 more
- RYR2: enables, IPI with FKBP1B PMID:10830164; IPI with FKBP1B (occurs in Z disc) PMID:10830164; IPI with AKAP6 PMID:10830164; IPI with PTPA PMID:10830164; 5 more
- EPN2: enables, IPI with UBQLN2 PMID:18199683; IPI with MID1 PMID:32296183; IPI with RNF8 PMID:32296183; IPI with UBC PMID:32296183; 29 more
- POLRMT: enables, IPI with MRPL12 PMID:17337445; IPI with TEFM PMID:21278163; IPI with TEFM (occurs in mitochondrion) PMID:21278163; IPI with MRPL12 PMID:22003127; 6 more
- CSF2RB: enables, IPI with IL5 PMID:1495999; IPI with IL5RA PMID:1495999; IPI with JAK2 PMID:16437163; IPI with TMEM102 PMID:17828305; 6 more
- PIGQ: enables, IPI with DPM2 PMID:10944123; IPI with PIGA PMID:10944123; IPI with PIGA PMID:16162815; IPI with PIGH PMID:33961781; 4 more
- TUBB2A (tubulin beta 2A class IIa): enables, IPI with ACD PMID:21044950; IPI with LRRK2 PMID:24275654; IPI with JUN (occurs in chromatin) PMID:25609649; IPI with LRRK2 PMID:31046837; 6 more
- ALKBH2: enables, IPI with PCNA PMID:19736315; IPI with NPM1 PMID:23972994; IPI with XRCC6 PMID:23972994; IPI with UBTF PMID:23972994; 3 more
- PPM1D: enables, IPI with MDM2 PMID:17936559; IPI with H2AX PMID:20118229; IPI with RUNX2 PMID:22065775; IPI with BRAF PMID:35512704
- PSMB8: enables, IPI with UniProtKB:P27958-PRO_0000037573 PMID:15303969; IPI with YJEFN3 PMID:32296183; IPI with LSM1 PMID:32296183; IPI with POLR2G PMID:32296183; 24 more
- BAALC: enables, IPI with NAA10 PMID:32296183; IPI with NAA11 PMID:32296183
- SUSD3: enables, IPI with ASGR1 PMID:32296183; IPI with TMEM11 PMID:32296183; IPI with ATP6V0C PMID:32296183; IPI with EDDM3B PMID:32296183; 22 more
- ST6GALNAC1: enables, IPI with EEF1A2 PMID:28514442; IPI with EEF1A2 PMID:33961781; IPI with CFTR PMID:35156780
- AKR1D1: enables, IPI with AKR1C1 PMID:28514442; IPI with AKR1C1 PMID:33961781
- TMEM11: enables, IPI with BNIP3L PMID:16189514; IPI with BNIP3 PMID:16189514; IPI with FATE1 PMID:21516116; IPI with CREB3L1 PMID:21516116; 53 more
- MTCL2: enables, IPI with BHLHE40 PMID:32296183; IPI with STX11 PMID:32296183; IPI with ZNF20 PMID:32296183; IPI with FAM161A PMID:32296183; 11 more
- HCAR2: enables, IPI with RAMP1 (occurs in plasma membrane) PMID:39083597; IPI with RAMP2 (occurs in plasma membrane) PMID:39083597; IPI with RAMP3 (occurs in plasma membrane) PMID:39083597
- TASOR2: enables, IPI with COX5B PMID:21516116; IPI with ERH PMID:21516116; IPI with KLHL40 PMID:25416956; IPI with SCAMP1 PMID:25416956; 67 more
- BRMS1L: enables, IPI with EXOC5 PMID:25416956; IPI with ACTN2 PMID:25416956; IPI with DEUP1 PMID:25416956; IPI with MID2 PMID:25416956; 13 more
- FAM221B: enables, IPI with SELENOO PMID:28514442; IPI with CYSRT1 PMID:32296183; IPI with GSC2 PMID:32296183; IPI with LBX1 PMID:32296183; 15 more
- CUBN: enables, IPI with AMN PMID:14576052; IPI with CBLIF PMID:20237569; IPI with AMN PMID:30523278
- JADE3: enables, IPI with MAGEA11 PMID:25416956; IPI with MAGEA11 PMID:32296183; IPI with LAMP2 PMID:32814053; IPI with GFAP PMID:32814053; 6 more
- IFT172: enables, IPI with IFT57 PMID:26980730; IPI with IFT80 PMID:26980730
- SLA2: enables, IPI with CD247 PMID:11891219; IPI with CBL PMID:11891219; IPI with ZAP70 PMID:11891219; IPI with ERBB2 PMID:16273093; 5 more
- H2AC6: enables, IPI with KLF11 PMID:32814053; IPI with BAG6 PMID:32814053
- LAYN: enables, IPI with MFSD11 PMID:32296183; IPI with IGFBP5 PMID:32296183; IPI with DEFB121 PMID:32296183; IPI with PLPP6 PMID:32296183; 1 more
- LSS: enables, IPI with YIF1A PMID:32296183; IPI with AQP6 PMID:32296183; IPI with SLC10A1 PMID:32296183; IPI with SLC10A6 PMID:32296183; 3 more
- ARHGEF7: enables, IPI with PPM1F PMID:11864573; IPI with PAK1 PMID:11864573; IPI with PPM1E PMID:11864573; IPI with SCRIB PMID:15182672; 68 more
- SETD2: enables, IPI with HTT PMID:17500595; IPI with IWS1 PMID:19141475; IPI with SMAD3 PMID:21988832; IPI with STAT1 PMID:28753426; 1 more
- TRAPPC4: enables, IPI with UniProtKB:Q9CQA1 (occurs in TRAPP complex) PMID:17110339; IPI with MAPK1 PMID:21826244
- MAPK7: enables, IPI with MAP2K5 PMID:18588859; IPI with PML (occurs in nuclear body) PMID:20832753; IPI with PML PMID:22869143; IPI with HSP90AB1, CDC37 PMID:23428871; 12 more
- ONECUT3: enables, IPI with NCK2 PMID:32296183; IPI with CIB1 PMID:32296183; IPI with ZMYND12 PMID:32296183
- KCNE5: enables, IPI with KCNQ1 PMID:20533308; IPI with PGRMC1 PMID:32296183; IPI with GET3 PMID:32296183; IPI with SGTA PMID:32296183; 1 more
- ZNF614: enables, IPI with UniProtKB:P14079 PMID:22458338; IPI with NFIX PMID:25416956; IPI with FAM9B PMID:25416956
- LIN28A: enables, IPI with TUT4 PMID:19703396; IPI with DHX9 PMID:21247876; IPI with ZNF275 PMID:32296183; IPI with HTT PMID:32814053
- GLB1 (galactosidase beta 1): enables, IPI with EZR PMID:15498789; IPI with GLB1 PMID:22128166; IPI with SLC7A1 PMID:32296183; IPI with SLC10A6 PMID:32296183; 2 more
- RASAL3: enables, IPI with KHDRBS3 PMID:32296183; IPI with SNRPA PMID:32296183; IPI with PRKAA2 PMID:32296183; IPI with HNRNPK PMID:32296183; 16 more
- APOBEC3A: enables, IPI with AGO2 PMID:22915799; IPI with UniProtKB:Q784Z8 PMID:24557838; IPI with STAMBP PMID:32296183; IPI with HAGH PMID:32296183
- HNRNPU (heterogeneous nuclear ribonucleoprotein U): enables, IPI with EP300 PMID:11909954; IPI with IGF2BP1 PMID:17289661; IPI with PITX2 PMID:19174163; IPI with CBX5 PMID:19617346; 29 more
- ANP32A (acidic nuclear phosphoprotein 32 family member A): enables, IPI with AXIN1 PMID:16169070; IPI with E4F1 PMID:17557114; IPI with UniProtKB:P63331 PMID:21806989; IPI with PPP2CA PMID:21806989; 1 more
- ZNF697: enables, IPI with WFS1 PMID:32814053; IPI with GRN PMID:32814053; IPI with HTT PMID:32814053; IPI with DNM2 PMID:32814053; 1 more
- ADRA1A (adrenoceptor alpha 1A): enables, IPI with CRELD1 PMID:20508391; IPI with CAVIN4 PMID:24567387
- PABIR3: enables, IPI with GIPC1 PMID:32814053; IPI with F13A1 PMID:32814053; IPI with CRYAA PMID:32814053; IPI with DNAJB1 PMID:32814053; 9 more
- MRPL54: enables, IPI with MRPL11 PMID:32296183
- CEACAM5: enables, IPI with CEACAM1 PMID:21982860; IPI with UniProtKB:K0BRG7 PMID:27489282; IPI with CEACAM1 PMID:35922511
- TMEFF2: enables, IPI with APP PMID:26402097; IPI with HSF2BP PMID:32296183; IPI with NOTCH2NLC PMID:32296183; IPI with TRHR PMID:32296183; 7 more
- ZNF408: enables, IPI with LSM2 PMID:14667819; IPI with EXOSC2 PMID:15231747; IPI with LSM2 PMID:15231747; IPI with NOAZFP PMID:15231747; 76 more
- MAP1LC3B: enables, IPI with ATG4B PMID:15187094; IPI with ATG3 PMID:15355958; IPI with SQSTM1 PMID:16169070; IPI with KBTBD7 PMID:16169070; 141 more
- AOC2: enables, IPI with AQP6 PMID:32296183; IPI with ERGIC3 PMID:32296183
- SSBP1: enables, IPI with POLDIP2 PMID:16428295; IPI with UniProtKB:P04618 PMID:22190034; IPI with GCM2 PMID:32296183; IPI with UniProtKB:P47929 PMID:32296183; 2 more
- ROR2: enables, IPI with HSP90AB1 PMID:22939624; IPI with TMEM67 PMID:26035863; IPI with CRX PMID:31515488; IPI with FAM168B PMID:32296183; 25 more
- ITPR1: enables, IPI with AHCYL1 PMID:16793548; IPI with AHCYL1 PMID:19220705; IPI with AHCYL2 PMID:19220705; IPI with CISD2 PMID:20010695; 5 more
- CCDC62: enables, IPI with ESR2 PMID:19126643
- PBRM1: enables, IPI with SMARCA4 PMID:11780067; IPI with SMARCA4 PMID:12368262; IPI with SMARCA4 PMID:15985610; IPI with ARID2 PMID:15985610; 5 more
- GLTP: enables, IPI with CMTM5 PMID:25416956; IPI with CMTM5 PMID:31515488
- B9D1: enables, IPI with B9D2 PMID:26638075; IPI with B9D2 PMID:27173435; IPI with B9D2 PMID:32726168; IPI with B9D2 PMID:33961781; 1 more
- SLC37A3: enables, IPI with ATRAID PMID:29745899
- DCTN5 (dynactin subunit 5): enables, IPI with RBPMS PMID:25416956; IPI with FATE1 PMID:25416956; IPI with DYNLL1 PMID:32296183
- PPIH: enables, IPI with PRPF4 PMID:16723661; IPI with PRPF4 PMID:19615732; IPI with UniProtKB:P0C6X7-PRO_0000037309 PMID:22046132; IPI with PRPF4 PMID:22365833; 16 more
- GOLGA7 (golgin A7): enables, IPI with GOLGA3 PMID:14522980; IPI with ACTN2 PMID:25910212; IPI with UniProtKB:Q8VDZ4 PMID:31631010; IPI with NCALD PMID:32296183; 12 more
- STK38L (serine/threonine kinase 38 like): enables, IPI with MOB1B PMID:15197186; IPI with MOB1A PMID:15197186; IPI with MOB1A PMID:24255178; IPI with CDC37 PMID:24366813; 14 more
- ANKRD28: enables, IPI with PPP6C PMID:18186651; IPI with PPP6R2 PMID:18186651; IPI with PPP6R3 PMID:18186651; IPI with PPP6R1 PMID:18186651; 23 more
- MAK: enables, IPI with AR PMID:16951154; IPI with CDK20 PMID:21986944; IPI with FZR1 PMID:21986944
- NXT2: enables, IPI with NXF3 PMID:16189514; IPI with NXF3 PMID:21516116; IPI with PTPN3 PMID:25416956; IPI with TRIM23 PMID:25416956; 27 more
- CNOT6L: enables, IPI with CNOT1 (occurs in cytoplasm) PMID:17452450; IPI with CNOT3 (occurs in cytoplasm) PMID:17452450; IPI with CNOT9 (occurs in cytoplasm) PMID:17452450; IPI with CNOT12 (occurs in cytoplasm) PMID:17452450; 26 more
- ENOX1: enables, IPI with LNX1 PMID:16189514; IPI with SDCBP PMID:25416956; IPI with ENOX2 PMID:25416956; IPI with TRIM43 PMID:25416956; 5 more
- ZBTB22: enables, IPI with UniProtKB:A8KA83 PMID:25416956; IPI with FXR2 PMID:25416956; IPI with PIN1 PMID:25416956; IPI with RBM39 PMID:25416956; 10 more
- CDK2AP1: enables, IPI with CDK2AP2 PMID:14985111; IPI with MRFAP1L1 PMID:21516116; IPI with MRFAP1L2 PMID:24248101; IPI with MRFAP1L1 PMID:25416956; 10 more
- NPHP3: enables, IPI with NPHP1 PMID:12872122; IPI with INVS PMID:18371931; IPI with UNC119B PMID:22085962; IPI with UNC119 PMID:22085962; 9 more
- NFE2L3: enables, IPI with MAFG PMID:20102225; IPI with NFE2 PMID:20102225; IPI with MAFG PMID:23661758; IPI with NFE2 PMID:23661758; 5 more
- MT2A: enables, IPI with SPINK7 PMID:12646258; IPI with SPINK7 PMID:12970870; IPI with PRKD1 (occurs in cytoplasm) PMID:14550308; IPI with EOLA1 PMID:15541360; 12 more
- PEG10 (paternally expressed 10): enables, IPI with ACVRL1 PMID:15611116; IPI with LNX2 PMID:21516116; IPI with TOLLIP PMID:21903422; IPI with RTL8C PMID:25416956; 21 more
- EIF2B2: enables, IPI with EIF2B4 PMID:15060152; IPI with C9orf72 PMID:21516116; IPI with EIF2B4 PMID:25910212; IPI with EIF2B4 PMID:29599213; 4 more
- TRIM27: enables, IPI with EIF3E PMID:10504338; IPI with EIF3E (occurs in PML body) PMID:10504338; IPI with EID1 PMID:15837424; IPI with ZBTB16 PMID:16189514; 395 more
- WASHC2A: enables, IPI with CCDC22 PMID:25355947; IPI with CCDC93 PMID:25355947; IPI with UniProtKB:Q8K0F1 PMID:29084197
- BTN3A3 (butyrophilin subfamily 3 member A3): enables, IPI with BTN3A1 PMID:29339503; IPI with BTN3A1 PMID:33961781
- KCTD3 (potassium channel tetramerization domain containing 3): enables, IPI with PTPN3 PMID:27880917; IPI with PTPN3 PMID:28330616; IPI with NHERF2 PMID:33961781; IPI with PDZK1 PMID:33961781; 26 more
- SAXO4: enables, IPI with PPP1CA PMID:19389623; IPI with PPP1CC PMID:21382349; IPI with PPP1CA PMID:21382349; IPI with FAM168B PMID:32296183; 69 more
- DLG4: enables, IPI with UniProtKB:P15385 (occurs in perinuclear region of cytoplasm; occurs in cell surface) PMID:10433268; IPI with UniProtKB:P97836-5 PMID:10433268; IPI with ERBB4 PMID:10725395; IPI with KIF13B PMID:10859302; 434 more
- IL5RA: enables, IPI with SDCBP PMID:12842047; IPI with IL5 PMID:1495999; IPI with CSF2RB PMID:1495999; IPI with IL5 PMID:22153509; 2 more
- RTTN: enables, IPI with PPP1R35 PMID:30168418
- XPOT: enables, IPI with KRT75 PMID:32296183; IPI with RAN PMID:32296183; IPI with POU6F2 PMID:32296183; IPI with TRA2A PMID:32296183
- GTPBP8 (GTP binding protein 8): enables, IPI with CDC23 PMID:32296183
- WDR90: enables, IPI with RBPMS PMID:25416956
- SMC5: enables, IPI with SMC6 PMID:11408570; IPI with SMC6 (occurs in Smc5-Smc6 complex) PMID:15601840; IPI with SMC6 (occurs in Smc5-Smc6 complex) PMID:18086888; IPI with SLF2 PMID:25931565; 12 more
- SPTSSA: enables, IPI with SPTLC1 PMID:19416851; IPI with MBOAT7 PMID:23510452; IPI with CYSRT1 PMID:32296183; IPI with GET1 PMID:32296183; 3 more
- TNS3: enables, IPI with ERBB2 PMID:16273093; IPI with ERBB3 PMID:16273093; IPI with DLC1 PMID:17190795; IPI with CDH1 PMID:19732724; 7 more
- ALKBH8: enables, IPI with TRMT112 (occurs in cytoplasm) PMID:20123966; IPI with TRMT112 PMID:20308323; IPI with TRMT112 (occurs in cytoplasm) PMID:20308323; IPI with MFAP1 PMID:32296183; 5 more
- IRAK3: enables, IPI with PIN1 PMID:29686383; IPI with TRAF6 PMID:32296183
- CLSTN3: enables, IPI with MAL PMID:32296183; IPI with NKG7 PMID:32296183; IPI with TMEM97 PMID:32296183; IPI with OLFM4 PMID:32296183; 7 more
- RAD9A: enables, IPI with RAD1 PMID:10359610; IPI with HUS1 PMID:10359610; IPI with RAD17 PMID:10884395; IPI with BCL2L1 PMID:11971963; 14 more
- RFX3: enables, IPI with TRAF2 PMID:16189514; IPI with RFX6 PMID:20148032; IPI with FHL2 PMID:21516116; IPI with FHL3 PMID:25416956; 10 more
- IFITM3: enables, IPI with NAMPT PMID:18486613; IPI with GLP1R PMID:23864651; IPI with BRI3 PMID:30983867; IPI with FFAR2 PMID:32296183; 23 more
- CSN3: enables, IPI with RBPMS PMID:25416956; IPI with RBPMS PMID:31515488; IPI with VENTX PMID:32296183; IPI with ZNF76 PMID:32296183; 2 more
- THAP4: enables, IPI with SCAMP1 PMID:32296183; IPI with LAT PMID:32296183; IPI with GPR37L1 PMID:32296183; IPI with SYP PMID:32296183; 34 more
- LCE3A: enables, IPI with CYSRT1 PMID:32296183; IPI with VWC2L PMID:32296183; IPI with LCE2B PMID:32296183; IPI with TSPAN4 PMID:32296183; 57 more
- MMP3: enables, IPI with PARK7 (part of cellular response to reactive oxygen species) PMID:20969476; IPI with MEOX2 PMID:25416956; IPI with TIMP2 PMID:9573338
- TLE5: enables, IPI with RELA PMID:10660609; IPI with PHF12 PMID:11390640; IPI with SIX3 PMID:12441302; IPI with PTRH2 PMID:15006356; 407 more
- DPYSL5: enables, IPI with DPYSL2 PMID:25416956; IPI with DPYSL2 PMID:28514442; IPI with DPYSL2 PMID:29892012; IPI with DPYSL2 PMID:31515488; 23 more
- PARP3: enables, IPI with PARP1 PMID:20064938; IPI with UniProtKB:Q6FHY5 PMID:32296183
- CD160: enables, IPI with CD247 PMID:11978774; IPI with HLA-G PMID:16809620; IPI with TNFRSF14 PMID:18193050; IPI with TNFRSF14 PMID:21982860; 10 more
- SCO2: enables, IPI with COX20 PMID:24403053; IPI with COA6 PMID:25959673; IPI with COX20 PMID:28330871; IPI with TMEM177 PMID:29154948; 3 more
- SNX6 (sorting nexin 6): enables, IPI with TGFBR1 PMID:11278302; IPI with SNX2 PMID:11279102; IPI with SNX4 PMID:11279102; IPI with EGFR PMID:11279102; 34 more
- RALGAPA1: enables, IPI with UniProtKB:A0A140H546 PMID:38141762
- ADH4: enables, IPI with TRIM69 PMID:32296183
- CREB3L4: enables, IPI with GET3 PMID:32296183
- FAM162A: enables, IPI with VDAC2 PMID:15082785; IPI with HSP90AB1 PMID:16698020
- RALBP1: enables, IPI with HOOK2 PMID:16189514; IPI with CCL20 PMID:17703191; IPI with TAX1BP1 PMID:17703191; IPI with CCL20 PMID:18239685; 123 more
- FKBP2: enables, IPI with UBQLN4 PMID:16713569; IPI with UBQLN1 PMID:25416956; IPI with UBQLN2 PMID:32296183; IPI with HTT PMID:32814053; 1 more
